Organism: Homo sapiens
Source: miEAA, NPInter mature

microRNAs (31):
hsa-miR-3173-3p, hsa-miR-25-3p, hsa-miR-561-3p, hsa-miR-3118, hsa-miR-1290, hsa-miR-92a-1-5p, hsa-miR-363-3p, hsa-miR-134-5p, hsa-miR-1294, hsa-miR-298, hsa-miR-4316, hsa-miR-105-3p, hsa-miR-367-3p, hsa-miR-3121-3p, hsa-miR-4302, hsa-miR-433-3p, hsa-miR-32-3p, hsa-miR-27b-3p, hsa-miR-92b-3p, hsa-miR-640, hsa-miR-27a-3p, hsa-miR-1302, hsa-miR-552-3p, hsa-miR-4298, hsa-miR-548l,
hsa-miR-128-3p, hsa-miR-3144-3p, hsa-miR-590-3p, hsa-miR-335-3p, hsa-miR-3126-3p, hsa-miR-1226-3p

microRNA set: COX8A
